Organism: Homo sapiens
Source: DSigDB
Evidence: text mining of abstracts

Genes named with it (45):
- MAP1LC3A (microtubule associated protein 1 light chain 3 alpha): PMID 20694744, 23270461, 23564783, 22278384, 22190546, 24044367
- SLC25A20 (solute carrier family 25 member 20): PMID 20369388, 20691102, 23074964, 24889814, 20497125, 22024737
- ASPA (aspartoacylase): PMID 22318357, 20426785, 23939141, 20083895, 23683277, 23607597
- MAPK3 (mitogen-activated protein kinase 3): PMID 20064577, 24953033, 21947203, 23007634, 24675177, 22750415
- OPTN (optineurin): PMID 23576913, 23993854, 21093514, 23300732, 23525265, 23525265
- MAP1LC3B (microtubule associated protein 1 light chain 3 beta): PMID 23993854, 23988451, 23193914, 23726866, 24907655
- CYCS (cytochrome c, somatic): PMID 22283143, 19940077, 21118682, 22318357, 23178663, 23807740
- EPHB2 (EPH receptor B2): PMID 22318357, 22689083, 23300732, 23760770, 22900098
- DNTT (DNA nucleotidylexotransferase): PMID 21507722, 20674670, 25060748, 21785623, 23227075, 22627971
- CASP9 (caspase 9): PMID 23198291, 19940077, 22396790, 23178663, 24607184, 23820203
- CDK4 (cyclin dependent kinase 4): PMID 21945952, 21540247, 23233819, 21187473, 21234300, 21234300
- MTOR (mechanistic target of rapamycin kinase): PMID 24863428, 20051961, 23683277, 22679478, 22917563, 23227075
- CBX8 (chromobox 8): PMID 21186394, 23344115, 22190546, 23265454, 23338489, 21480670
- APP (amyloid beta precursor protein): PMID 21600167, 22230367, 24047432, 23887605, 24043955, 24039814
- NUP62 (nucleoporin 62): PMID 24321340, 23908015, 24561269, 24039814, 22917563, 23178952
- LDHA (lactate dehydrogenase A): PMID 19333639, 22126019, 22922702, 21910346, 20560880, 24561269
- TIMM8A (translocase of inner mitochondrial membrane 8A): PMID 22559967, 21228884, 21162141, 22674626, 23732481, 22485252
- ROS1 (ROS proto-oncogene 1, receptor tyrosine kinase): PMID 22905588, 23726292, 22230367, 19851865, 20043934, 22342442
- MPO (myeloperoxidase): PMID 25078090, 24863428, 23336416, 24236174, 23089227
- IL6 (interleukin 6): PMID 23512754, 23337882, 24863428, 23087136, 23087136, 22449442
- CASP3 (caspase 3): PMID 21402658, 24144920, 21067415, 24378359, 24378359, 23391122
- ATG12 (autophagy related 12): PMID 24889814, 21629657, 23726866, 22692046, 24190489, 23769318
- ATP1B1 (ATPase Na+/K+ transporting subunit beta 1): PMID 21541023, 20691102, 22945374, 22265822, 24929458, 20497125
- BCL2L1 (BCL2 like 1): PMID 23193914, 21734793, 22305615, 23994488, 19628748, 24451128
- TCOF1 (treacle ribosome biogenesis factor 1): PMID 24549741, 21902895, 22015590, 23347980, 24553109
- TP53 (tumor protein p53): PMID 21720516, 23545415, 23747734, 21104369, 24549741, 22015590
- ATP8A2 (ATPase phospholipid transporting 8A2): PMID 23908015, 21989951, 20043934, 20691102, 23074964, 20006636
- SLC7A1 (solute carrier family 7 member 1): PMID 23509799, 22396790, 21835240, 23621258, 21840035, 22142698
- CASP8 (caspase 8): PMID 22207219, 19940077, 22396790, 21194614, 21272366, 20127008
- CYLD (CYLD lysine 63 deubiquitinase): PMID 24334267, 20043934, 22507830, 21785623, 22689083
- TNF (tumor necrosis factor): PMID 24056707, 22509079, 24047432, 20560880, 24063161, 23228257
- INS (insulin): PMID 21693283, 25018588, 22642398, 20848786, 20064577, 21272366
- BCL2 (BCL2 apoptosis regulator): PMID 21600167, 22985579, 23747734, 19940077, 22711315, 23797737
- HMOX1 (heme oxygenase 1): PMID 21371450, 20825559, 22111038, 22111038, 22163265
- EGF (epidermal growth factor): PMID 21952440, 23811258, 24947784, 20138837, 23771792
- RHO (rhodopsin): PMID 21997258, 24333760, 24664741, 21070663, 23336416, 19628748
- ICAM1 (intercellular adhesion molecule 1): PMID 22509079, 20560880, 20560880, 20136425, 20136425, 24184191
- PGP (phosphoglycolate phosphatase): PMID 23344115, 21936402, 19852999, 24626722, 20416165, 22982777
- NSG1 (neuronal vesicle trafficking associated 1): PMID 24549741, 23193914, 24286391, 22745580, 23542321, 22485252
- CDT1 (chromatin licensing and DNA replication factor 1): PMID 20059301, 24549741, 20052473, 20052473, 23263160, 23706674
- BECN1 (beclin 1): PMID 24738040, 20547324, 23889520, 22367117, 23984518, 21035436
- PARP2 (poly(ADP-ribose) polymerase 2): PMID 24626722, 22674626, 22689083, 23193914, 23726866, 23155362
- AURKB (aurora kinase B): PMID 24953033, 23683277, 21722802, 22917563, 22676643, 22491426
- TRAPPC9 (trafficking protein particle complex subunit 9): PMID 21351526, 23620078, 24955635, 21131731, 19628748
- ATG7 (autophagy related 7): PMID 25029098, 23519090, 23993854, 24889814, 22679478, 23726866

Compound: Acridine orange
